# nucleoplasm (part 1 of 2)

Organism: Homo sapiens
Source: Gene Ontology annotations
Aspect: cellular component
Evidence codes: HDA high-throughput direct assay; IBA biological aspect of ancestor; IDA direct assay; IEA electronic annotation; IMP mutant phenotype; ISS sequence or structural similarity; NAS non-traceable author statement; TAS traceable author statement

That part of the nuclear content other than the chromosomes or the nucleolus.

Genes annotated directly (240):
- RMND5A: located in, IDA; IDA PMID:24143168; IEA
- HSF1: located in, IDA; IDA PMID:10359787; TAS; IEA
- CCNA2: located in, IDA; IDA PMID:8245034; TAS
- YEATS4: located in, IDA PMID:10913114; TAS; IEA
- DHX33: located in, IDA PMID:21930779; IEA
- JMJD6: located in, IDA; IDA PMID:21060799; TAS; IEA
- THRAP3: located in, IDA PMID:24100041; IEA
- PRM2: located in, TAS PMID:2081589
- STRN3: located in, IDA PMID:11570823
- PES1: located in, IDA; IDA PMID:16738141; TAS; IEA
- ABCF1: located in, IDA PMID:19570978; IEA
- FYTTD1: located in, IDA; IDA PMID:19836239; IEA
- ALKBH2: located in, IDA; IDA PMID:23972994; TAS; IEA
- GEMIN7: located in, IDA; IDA PMID:12065586; TAS; IEA
- EPC1: located in, IDA; IDA PMID:10976108; TAS
- TOP2A: located in, IDA; IDA PMID:8299728; IDA PMID:9049244; TAS; 1 more
- PML: is active in, IBA | located in, IDA PMID:12915590; TAS; IEA
- PPP1R9B: located in, IMP PMID:11278317
- PIAS1: is active in, IBA; IEA | located in, TAS
- HNRNPA1 (heterogeneous nuclear ribonucleoprotein A1): located in, IDA; IDA PMID:21984414; IDA PMID:8521471; TAS
- ZBTB1: is active in, IBA | located in, IDA; IDA PMID:20797634; IEA
- TP63 (tumor protein p63): located in, IDA; IDA PMID:20123734; TAS
- WT1 (WT1 transcription factor): located in, IDA; IDA PMID:15520190; TAS; IEA
- ING5: located in, IDA PMID:16387653; TAS
- PAK1: located in, IDA PMID:23260667; IEA
- DDX55: located in, IDA; IDA PMID:33048000; IEA
- RBM15B: located in, IDA; IDA PMID:16129689; IEA
- USP28 (ubiquitin specific peptidase 28): located in, IDA; IDA PMID:17558397; TAS; IEA
- CHAF1B: colocalizes with, HDA PMID:16780588 | located in, IDA
- CBX1: located in, IDA; TAS PMID:9169582; TAS
- SFPQ: located in, IDA; IDA PMID:19874820; TAS
- NUP98: located in, IDA PMID:28221134; TAS PMID:7736573; TAS; IEA | part of, IDA PMID:28221134
- IK (IK cytokine): located in, IDA PMID:24252166; TAS; IEA
- RRAGA: located in, IDA PMID:8995684
- CTCF: located in, IDA; IDA PMID:16107875; IDA PMID:16595548; TAS; 1 more
- TERT: located in, IDA; IDA PMID:19567472; TAS; IEA
- MYO16 (myosin XVI): is active in, IBA | located in, IDA PMID:17029291
- CD2BP2: located in, IDA PMID:15840814; TAS
- OARD1: is active in, IBA | located in, IDA; IDA PMID:29712969; IEA
- WDR4 (WDR4 tRNA N7-guanosine methyltransferase non-catalytic subunit): located in, IDA; HDA PMID:16780588
- TUT1: is active in, IDA PMID:32839293 | located in, IDA; TAS
- SYMPK: located in, IDA; IDA PMID:8769423; TAS; IEA
- RAN: located in, IDA; IDA PMID:18938132; TAS
- SRSF10: located in, IDA; IDA PMID:11684676; TAS; IEA
- MAEA: located in, IDA; IDA PMID:24143168; IEA
- RAD54B: is active in, IDA PMID:10851248; IDA PMID:25384516 | located in, IEA
- CHD4: located in, IDA; IDA PMID:22720776; TAS
- NPAT: located in, IDA; IDA PMID:17068332
- MYO6: located in, IDA; IDA PMID:16949370
- OGG1: located in, IDA; IDA PMID:17148573; TAS PMID:9223305; TAS; 1 more
- SMARCA2: located in, IDA; TAS PMID:8670841; TAS
- JADE1: located in, IDA; IDA PMID:16387653; TAS
- WDR43: located in, TAS; ISS; IEA
- HNRNPU: located in, IDA; IDA PMID:28221134; TAS | part of, IDA PMID:28221134
- ZC3H13: located in, IDA; IDA PMID:24100041; IEA
- NUMA1: located in, IDA; IDA PMID:10811826; TAS; IEA
- RPS2: located in, IDA PMID:16061210; IDA PMID:16263090; TAS
- TP53BP1: located in, IDA; IDA PMID:9748285; TAS
- L3MBTL1: located in, IDA; IDA PMID:10445843; TAS
- KPNA3: located in, IDA; NAS PMID:20818336; TAS
- TDG (thymine DNA glycosylase): located in, IDA; TAS PMID:9489705; TAS; IEA
- DHX16: located in, IDA; IDA PMID:20423332; TAS; IEA
- RB1 (RB transcriptional corepressor 1): located in, IDA; IDA PMID:8245034; TAS
- CDKN1A: located in, IDA; IDA PMID:22869755; TAS
- SART1: located in, IDA PMID:16687569; TAS
- GIT2 (GIT ArfGAP 2): located in, IDA PMID:10942595
- RBM39: located in, TAS PMID:8227358; TAS
- TOP2B: located in, IDA; IDA PMID:9049244; TAS; IEA
- SNUPN: located in, IDA; IDA PMID:9670026
- WRN: is active in, IBA | located in, IDA PMID:11420665; IDA PMID:12944467; IDA PMID:17498979; IDA PMID:21639834; 3 more
- NUTF2 (nuclear transport factor 2): located in, IDA PMID:10679025; IEA
- WDHD1: located in, IDA; TAS PMID:9175701; IEA
- MDM2: located in, IDA; IDA PMID:10707090; IDA PMID:12915590; TAS; 1 more
- RECQL5: located in, IDA; NAS PMID:10710432; IEA
- SHQ1: is active in, IBA | located in, IDA; IDA PMID:19383767; TAS; IEA
- TP53: located in, IDA; IDA PMID:11080164; IDA PMID:12915590; TAS
- PRM1: located in, IDA; TAS PMID:2081589
- ANXA11: located in, IDA; NAS PMID:12577318; IDA PMID:12601007; IDA PMID:15197175; 2 more
- LMNA: located in, IDA PMID:24741066; IDA (part of epithelial cell of cervix; part of kidney epithelial cell; part of skin fibroblast) PMID:27534416; TAS; IEA
- SMARCB1: located in, IDA; TAS PMID:7801128; TAS
- MRNIP (MRN complex interacting protein): located in, IDA PMID:27568553; IEA
- FBXW7: located in, IDA; IDA PMID:17558397; TAS; IEA
- TOP1: located in, IDA; IMP PMID:14654701; IDA PMID:9049244; TAS; 1 more
- POU5F1: located in, IDA; IDA PMID:20458727; TAS
- FUS: is active in, IDA PMID:38070499 | located in, IDA; TAS
- RPS19BP1: located in, IEA; ISS PMID:16289379
- RTCA: located in, IDA; IDA PMID:9184239; TAS PMID:9184239; IEA
- RPL5: located in, IDA PMID:24120868
- CHD6: located in, IDA; IDA PMID:17027977; TAS; IEA
- RAD1: located in, IDA; IDA PMID:9716408; TAS
- RPL26: located in, IDA PMID:16213212
- ERCC6: located in, IDA; IDA PMID:16107709; TAS
- NKX2-1 (NK2 homeobox 1): located in, ISS
- DDX49 (DEAD-box helicase 49): located in, IDA PMID:29618122; TAS; IEA
- NCBP1 (nuclear cap binding protein subunit 1): located in, IDA; TAS PMID:7937105; TAS
- ING4: located in, IDA; IDA PMID:16387653; TAS
- DHX9: located in, IDA; IDA PMID:28221134; TAS; IEA | part of, IDA PMID:28221134
- PAX8 (paired box 8): located in, IDA; ISS
- MYG1: is active in, IDA PMID:31081026 | located in, IDA; IEA
- KPNA6: located in, NAS PMID:20818336; TAS
- SRRT: located in, IDA; TAS; ISS; IEA
- KPNA4: located in, IDA; NAS PMID:20818336; TAS
- DBF4B: located in, IDA; IDA PMID:15668232
- SMCR8: located in, IDA; IDA PMID:28195531
- XPO1: located in, IDA; TAS PMID:9368044; TAS; IEA
- NCBP2: located in, IDA; IDA PMID:8601613; TAS
- SIVA1: located in, IDA; IDA PMID:15034012
- BUD23: located in, IDA; IDA PMID:25851604; TAS; IEA
- GEMIN6: located in, IDA; IDA PMID:11748230; TAS; IEA
- VIRMA: located in, IDA; IDA PMID:24100041; IEA
- SRSF1: located in, IDA PMID:9885563; TAS
- ISG20: located in, TAS PMID:9235947; TAS
- TCF7L2: located in, IDA; IDA PMID:19168596; TAS
- DKC1: located in, IDA; TAS PMID:10556300; TAS
- ATXN3: located in, TAS PMID:9580663; TAS
- RORB: located in, IDA PMID:27352968; TAS; IEA
- EIF3E: located in, NAS PMID:17468741
- MCRS1: located in, IDA; TAS PMID:9765390; TAS
- MRE11: located in, IDA; TAS PMID:9651580; TAS
- ZNF217: located in, IDA PMID:18625718; TAS
- KPNA5: located in, NAS PMID:20818336; TAS
- CDK2: located in, IDA PMID:8245034; TAS
- MAU2: located in, IDA; IDA PMID:16682347; TAS; IEA
- PTBP1: located in, IDA; TAS PMID:1641332; TAS
- NOP53 (NOP53 ribosome biogenesis factor): located in, IDA PMID:22522597; IDA PMID:24923447; IDA PMID:27323397; IEA
- ZCCHC8: located in, IDA; IDA PMID:16263084; TAS; IEA
- MIER2: is active in, IBA | located in, IEA
- JADE3: located in, IDA PMID:16387653
- IFI16: is active in, IBA | located in, IDA; IDA PMID:14654789
- MYC: located in, IDA; IDA PMID:17558397; TAS; IEA
- KPNB1: located in, IDA; NAS PMID:20818336; NAS PMID:7627554; NAS PMID:7892216; 2 more
- SETX: located in, IDA; IDA PMID:17562789; IEA
- JADE2: located in, IDA; IDA PMID:16387653
- SP1: located in, IDA; IDA PMID:12498690; TAS
- NMD3: located in, IDA; IDA PMID:12773398; IDA PMID:23782956
- XPOT: located in, IDA; IDA PMID:9660920; TAS
- KIF20B: located in, IDA; IDA PMID:11470801; IEA
- TPRN (taperin): located in, IDA PMID:23213405; IEA
- KPNA1: is active in, IDA PMID:7892216 | located in, IDA; NAS PMID:7892216; TAS
- APEX1: located in, IDA; IDA PMID:17148573; TAS
- MPG: located in, IDA; TAS PMID:10854423; TAS
- RPS15: located in, NAS PMID:16037817; TAS
- ZMIZ1 (zinc finger MIZ-type containing 1): is active in, IBA | located in, IDA; IDA PMID:14609956; IDA PMID:16777850; IEA
- NDUFA13: located in, IDA PMID:10924506
- RNF169: located in, IDA; IDA PMID:22492721; IEA
- GEMIN5: located in, IDA PMID:11714716; TAS; IEA
- UTP20: located in, TAS; ISS PMID:17652137
- PPIG: located in, TAS PMID:9153302; TAS; IEA
- MDM4: is active in, IDA PMID:25384516; IBA | located in, IDA; TAS
- WTAP: located in, IDA PMID:24100041; TAS; IEA
- WDR12: located in, IDA PMID:16043514; TAS; IEA
- HINFP: located in, IDA PMID:11553631
- TRIM27: located in, IDA PMID:10976108; TAS
- RPL11: located in, IDA PMID:23776465; IDA PMID:24120868
- TRMT112: located in, IDA PMID:25851604; TAS; IEA
- DAG1: located in, IDA; IDA PMID:18764929; IEA
- CDC14B (cell division cycle 14B): located in, IDA; IDA PMID:18662541; TAS; IEA
- KPNA2: located in, IDA; NAS PMID:7627554; TAS
- NPM1: is active in, IBA | located in, IDA; IDA PMID:12058066; IDA PMID:19160485; TAS; 1 more
- COIL (coilin): located in, IDA; IDA PMID:12757932
- HNRNPR: located in, IDA; IDA PMID:9421497; TAS; IEA
- PARP2: located in, IDA; IDA PMID:15615785; IEA
- NRDE2: located in, IDA; IDA PMID:30538148; IDA PMID:30842217; IEA
- ATF6: located in, IDA; TAS PMID:10866666; TAS
- SIRT1: is active in, IBA | located in, IDA; IDA PMID:16079181; TAS; IEA
- EXOSC9: located in, IDA; IDA PMID:24105744; TAS; IEA
- PUM3: located in, IDA PMID:21266351; IEA
- HNRNPL: located in, IDA; IDA PMID:2687284; TAS PMID:2687284; TAS; 1 more
- YY1AP1: located in, IDA PMID:27939641; IEA
- APTX: located in, IDA; IDA PMID:15044383; IDA PMID:16777843; IEA
- DSCC1: located in, IDA PMID:16682347; TAS
- DDX21: located in, IDA; IDA PMID:28790157; TAS; IEA
- NVL (nuclear VCP like): located in, IDA PMID:15469983; IEA
- UNG: located in, IDA; IDA PMID:12161446; TAS
- AEN: located in, IDA; IDA PMID:16171785; IDA PMID:18264133
- RBBP4: located in, IDA; IDA PMID:22720776; TAS
- SRPK2: located in, IDA; IDA PMID:28076779; IEA
- AK6 (adenylate kinase 6): located in, IDA PMID:16079131; TAS; IEA
- ZBTB42: located in, IDA; ISS; IEA
- IFFO1: located in, IDA PMID:31548606; IEA
- GCKR (glucokinase regulator): is active in, IBA | located in, TAS; ISS
- COPS9: located in, IDA PMID:23776465; IDA PMID:26456823; IEA
- NOC2L: is active in, IBA | located in, IDA PMID:20123734; TAS; IEA
- ELAVL1 (ELAV like RNA binding protein 1): located in, IDA; IDA PMID:17632515; TAS
- STX1B (syntaxin 1B): located in, IDA (existence overlaps interphase) PMID:18691641
- DUX4: located in, IDA; IDA PMID:17588759; TAS
- ZPR1: located in, IDA PMID:17068332
- NIFK (nucleolar protein interacting with the FHA domain of MKI67): located in, IDA PMID:11342549
- DIS3: located in, IDA; IDA PMID:20531389; TAS; IEA
- RBM4: located in, IDA PMID:12628928
- SIRT6: located in, IDA; IDA PMID:16079181; TAS
- TRIP12: located in, IDA PMID:20208519; IEA
- SMN1: located in, IDA PMID:17068332; TAS
- ATXN1 (ataxin 1): located in, IDA; IDA PMID:12757932
- TAF1: colocalizes with, IDA PMID:12498690 | located in, IDA; TAS
- SART3: is active in, IBA | located in, IDA; IDA PMID:12578909; IEA
- CPSF3: located in, TAS PMID:7969155; TAS
- CDKN2AIP: located in, IDA; IDA PMID:12154087; IEA
- CDKN2A: located in, IDA; IDA PMID:10360174; IDA PMID:17110379; IDA PMID:18305112; 2 more
- TRAIP: located in, IDA PMID:30165463; IEA
- FAM76A: located in, IDA PMID:19266028
- RNGTT: is active in, IEA | located in, TAS
- GPATCH11: is active in, IDA PMID:39572588; IBA
- EMD: located in, IDA (part of skin fibroblast; part of epithelial cell of cervix) PMID:27534416
- PLA2G4C (phospholipase A2 group IVC): is active in, IBA | located in, IEA
- BCLAF1: located in, IDA PMID:24100041; IEA
- HNRNPH2: is active in, IBA | located in, IDA; IDA PMID:24644279; TAS; IEA
- PHF6: located in, IDA; IDA PMID:22720776; TAS
- FMR1: located in, TAS PMID:10888599; IDA PMID:16571602
- NUCLEOLIN: located in, IDA; IEA | part of, IDA PMID:23353999
- POLQ: located in, IDA; TAS PMID:10395804; TAS
- KAT7: located in, IDA; IDA PMID:16387653; TAS
- HDAC1: located in, IDA; IDA PMID:22720776; IDA PMID:22926524; TAS
- RPL23: located in, IDA PMID:15314173
- POLR3H: located in, IDA; IDA PMID:12391170; TAS
- HNRNPM: located in, IDA PMID:19874820; TAS
- POLH: located in, IDA; TAS PMID:10385124; TAS
- SERPINB13: located in, IDA PMID:12809493
- RBM7: located in, IDA; IDA PMID:16263084; TAS; IEA
- SIRT7: located in, IDA; IDA PMID:24207024; IDA PMID:28886238; IEA
- SRPK1: located in, IDA; IDA PMID:28076779; IEA
- POLA1: located in, IDA; IDA PMID:7045121; TAS
- MEAF6: located in, IDA PMID:16387653; TAS
- RANGRF: located in, IDA; ISS; IEA
- KPNA7: located in, NAS PMID:20818336; TAS
- RBL1: located in, IDA; IDA PMID:8245034; TAS
- SRSF12: located in, TAS; ISS PMID:11684676
- PSIP1: located in, IDA; IDA PMID:9885563; TAS
- CPSF6: located in, IDA; IDA PMID:17267687; TAS; IEA
- HDAC10: located in, IDA; IDA PMID:11726666; TAS
- RBM11: located in, IDA; IDA PMID:21984414; IEA
- PHB1: located in, IDA PMID:12466959
- CIB1 (calcium and integrin binding 1): located in, IDA; IMP PMID:10366599
- CASC3 (CASC3 exon junction complex subunit): is active in, IDA PMID:16170325 | located in, TAS
- POLI: located in, TAS PMID:10458907; TAS
- SMARCA5: located in, IDA; TAS PMID:9730600; TAS
- RBM15: located in, IDA; IDA PMID:24100041; IEA
- CAPG (capping actin protein, gelsolin like): located in, IDA; IDA PMID:18938132
- CDK5RAP1: is active in, IDA PMID:22422838
- ZNF638: located in, TAS PMID:8647861

Genes annotated directly: located in, IEA (63):
- ATF7 (activating transcription factor 7)
- BAZ2A (bromodomain adjacent to zinc finger domain 2A)
- CBLL1 (Cbl proto-oncogene like 1)
- CWF19L1 (CWF19 like cell cycle control factor 1)
- DDX19A (DEAD-box helicase 19A)
- DDX19B (DEAD-box helicase 19B)
- DDX54 (DEAD-box helicase 54)
- EIF3L (eukaryotic translation initiation factor 3 subunit L)
- ENC1 (ectodermal-neural cortex 1)
- ENY2 (ENY2 transcription and export complex 2 subunit)
- ESF1 (ESF1 nucleolar pre-rRNA processing protein)
- GNL3 (G protein nucleolar 3)
- HAND1 (heart and neural crest derivatives expressed 1)
- ITFG2 (integrin alpha FG-GAP repeat containing 2)
- ITPR3 (inositol 1,4,5-trisphosphate receptor type 3)
- IVNS1ABP (influenza virus NS1A binding protein)
- KRT8 (keratin 8)
- LORICRIN (loricrin cornified envelope precursor protein)
- LRPPRC (leucine rich pentatricopeptide repeat containing)
- LUC7L2 (LUC7 like 2, pre-mRNA splicing factor)
- MCL1 (MCL1 apoptosis regulator, BCL2 family member)
- MDN1 (midasin AAA ATPase 1)
- MKLN1 (muskelin 1)
- MUSTN1 (musculoskeletal, embryonic nuclear protein 1)
- NANOGP1 (Nanog homeobox pseudogene 1)
- NKRF (NFKB repressing factor)
- PHF13 (PHD finger protein 13)
- PLCZ1 (phospholipase C zeta 1)
- RANGAP1 (Ran GTPase activating protein 1)
- RPL31 (ribosomal protein L31)
- SBDS (SBDS ribosome maturation factor)
- SCNM1 (sodium channel modifier 1)
- SRP19 (signal recognition particle 19)
- SURF6 (surfeit 6)
- SYNCRIP (synaptotagmin binding cytoplasmic RNA interacting protein)
- SYNE2 (spectrin repeat containing nuclear envelope protein 2)
- TTC4 (tetratricopeptide repeat domain 4)
- VPS25 (vacuolar protein sorting 25 homolog)
- ZFP28 (ZFP28 zinc finger protein)
- ZGLP1 (zinc finger GATA like protein 1)
- ZNF155 (zinc finger protein 155)
- ZNF214 (zinc finger protein 214)
- ZNF221 (zinc finger protein 221)
- ZNF225 (zinc finger protein 225)
- ZNF226 (zinc finger protein 226)
- ZNF227 (zinc finger protein 227)
- ZNF234 (zinc finger protein 234)
- ZNF235 (zinc finger protein 235)
- ZNF248 (zinc finger protein 248)
- ZNF283 (zinc finger protein 283)
- ZNF284 (zinc finger protein 284)
- ZNF451 (zinc finger protein 451)
- ZNF485 (zinc finger protein 485)
- ZNF525 (zinc finger protein 525)
- ZNF530 (zinc finger protein 530)
- ZNF546 (zinc finger protein 546)
- ZNF573 (zinc finger protein 573)
- ZNF623 (zinc finger protein 623)
- ZNF721 (zinc finger protein 721)
- ZNF780A (zinc finger protein 780A)
- ZNF84 (zinc finger protein 84)
- ZNF892 (zinc finger protein 892)
- ZSCAN30 (zinc finger and SCAN domain containing 30)

Genes annotated directly: located in, TAS (723):
DDX47, CENPM, SETD2, TCF19, UBC, ZNF532, HSP90AB1, ARID4B, HSPA1A, BICRA, HSPA1B, NOP10, MPHOSPH6, MCRIP1, NEDD4L, KAT14, RPP38, INSM1, CAMK2D, TRDMT1, TSR1, MED14, CBFA2T2, RPTOR, BOD1,
CCDC59, CDCA8, LIN52, IRF9, HDAC7, TPR, AKAP8L, UBE2D3, DDX52, NHP2, CBY1, CASP7, KDM4D, DDX39A, DUSP5, GLI3, RHNO1, EXOSC6, NR0B1, PTPN13, FOXO4, USP12, RRN3, SIRT3, COP1,
H2BC10, TRMT61A, POU2F1, NOTCH1, H2BC3, ZMAT2, RPS8, MED24, BICRAL, IRF3, SNRNP35, THUMPD1, APBB1, GINS2, FANCB, RPS3, KLF4, IRF1, SUPT4H1, LSM8, PTPN7, NDN, SNRPN, PPIE, LMO2,
CSNK1E, GEMIN8, PGRMC2, HEATR1, EXOSC1, STAT5B, SYF2, MAPK4, PRCC, DUXA, WDR48, PNO1, PSMC6, KCTD1, SNRPB2, HIC1, PPP1R13L, POU4F2, H2BC11, TBX5, TAF12, MGA, DPPA4, SMYD3, CDK13,
PHF19, RPSA, LSM4, TPRX2, MLST8, POLDIP3, GEN1, MED8, PRKCA, KIF20A, CDC6, SNRNP40, SPOP, RPS20, PSMA7, NOL11, CENPL, UBXN1, PPP6C, LMCD1, RAD51, CENPS, MCM7, MAPK14, MAP2K3,
ACTB, ATRX, NSMCE3, PIDD1, PIP4K2A, USP43, ASCC1, UTP11, AURKA, INTS8, POP4, RPP14, CHTF8, CDC20, ESR1, OPTN, RAD51AP1, OBI1, NR2F6, MED12, CREB3L3, YJU2, NR4A3, DNA2, RPS13,
HSPA8, DCAF10, CCDC22, HMOX1, NOCT, PSMC2, SENP5, SF3B4, EIF2AK2, CRYAB, PRKRIP1, SIN3B, AGO2, NRBP1, IPO8, SNRPD1, WDR36, FOXG1, NUP214, CSTF2T, ZC3H3, PAXIP1, FOXD3, TIPIN, EOMES,
SRRM1, NKX2-2, RPS10, PIP4P1, RAD52, ERBB4, RPP21, NOL9, CALM1, NR6A1, RPS25, MAPK11, TSEN15, IPPK, ZNF385A, MED31, RORC, RBM25, PWP2, SETD7, RMI2, PPP1R12A, SETD9, RCL1, ZNF420,
SQSTM1, PLK1, PKMYT1, RPRD2, ADAT3, CMAS, PRP4K, TRAF2, TAF9B, YBX1, SHPRH, FANCG, CTNNB1, CHERP, ALYREF, RFFL, CCNE2, AGO1, HES5, UBE2E3, AR, CCNA1, RRP7A, BCAS2, STAT2,
DHX15, RAD51D, WEE1, KHDRBS2, MSL3, PAGR1, RELA, SKP1, UTP15, SS18, IKBKE, PSMD13, RIOK2, METTL21A, MYBBP1A, RBM42, TSPYL2, SOX7, CWC22, UTP14A, KARS1, TRIM25, CSNK1D, RPL27A, NR2F1,
PTPN4, UBE2D2, TBX2, ELOB, HJURP, PSMC3, FABP1, SEM1, MED23, SUV39H2, TFDP1, MED17, SMURF1, MTOR, NUDT21, TNRC6A, FANCL, CITED4, TAF2, ELOC, RBBP6, GTF2H5, POLR3GL, SMC5, RPS27A,
RBM10, SNRNP27, MIS18BP1, CASP3, CWC25, BOD1L1, HIKESHI, ZRSR2, UBE2T, ARPP19, MAFG, H2BC17, USP22, JMY, NUP153, GINS4, TP53RK, CHD1, SETD3, IMP3, CBFB, DCAF5, FABP5, PPIL3, GINS1,
RPS9, EME1, SOX17, PRKACB, FOXQ1, JMJD1C, CCNT2, ADNP, CDC16, TAF1B, RPS17, TAF1L, SF3B2, UBE2B, L3MBTL2, PRKAB2, APC, SMC4, MECOM, SNU13, RAD51B, CDK2AP2, RPS16, ANAPC15, TAF1A,
GTSE1, HERC2, MAPK12, PNN, UBB, MED20, CASP8AP2, SPHK1, ZNF592, XBP1, CKS1B, CDC25A, APOBEC1, BMI1, INTS10, PSMD7, ACTR5, MECP2, SGK1, PSMA2, RPS6, POLR1B, TSLIG1, PSMA5, PRKACA,
RPL8, CWF19L2, HDAC8, TEAD3, MBD4, LYL1, SUPT6H, RPP40, DUSP7, UBTF, PPP2R2A, WRAP53, EGR2, PPIL1, RFC5, BTG1, GEMIN4, WDTC1, CRCP, OTUB1, MEF2C, CHD2, MSL2, HSPA1L, CENPK,
PRPF40A, UTP4, TSEN54, CDC23, CTNNBIP1, RPAP2, IKZF2, PDCD11, TINF2, CAMK2G, HDAC9, RPS12, SRSF4, USP37, H2BC5, USP42, BTRC, CSNK1A1, BRF1, RPS21, H2BC26, PSMD1, RBM8A, TBL1X, INTS4,
PPP1R12B, ANAPC5, POU4F1, BCL9, CAVIN1, RPS5, DDX42, DDX3X, MAPK6, PYGO1, BABAM2, ANAPC16, HDAC5, GTF2H4, WDR70, PSMD8, ELAVL2, AIP, DCAF13, SMYD2, DPF1, PTPN12, PSMD11, ISG15, COPS4,
NR4A2, GEMIN2, LSM5, LCMT1, RPS7, PGR, PKN1, UFD1, MED30, ABRAXAS1, SMU1, MED18, ZSCAN10, CSNK2A2, TBL3, MAPK9, PADI4, PRPF18, DUXB, USP49, RPP30, CDC25B, DHX37, PSMA3, H2BC21,
TFIP11, UTP6, SENP2, CCNB1, RAD9B, PTPN20, ANAPC10, KMT2B, RORA, OIP5, ARID5B, POLD4, UBE2L6, MAGOHB, REV3L, GAR1, AHRR, INTS1, NRBF2, H2BC14, UBA52, INTS7, CAMK2A, EXOSC5, INTS14,
SETD1A, POLR2A, ISY1, EGLN3, FIGNL1, REV1, ESCO1, PRKAG2, H2BC18, H2BC1, ID2, TFAP2B, PRKAG1, TAF7, SRRM2, DHX35, UTY, RPS29, IKBKG, BIRC5, LSM7, NOP2, LUC7L3, CDK8, NAB2,
KDM6A, PKM, CAMK2B, TJP1, NUDC, LEUTX, CEBPD, KDM4E, EXOSC7, ADAT2, POLB, GPATCH1, POLR3K, SNRPE, PRIM1, SNRPD2, TPRXL, DMC1, POLR3B, SDE2, FBXW11, PPP3CB, PRKACG, TJP2, USP47,
POLR1A, MED11, WDR20, GREB1, TPRX1, CDC26, CCNC, UBE2D1, TRNT1, PRKAA1, POLR1D, PRKAB1, UBE2A, SNRPG, ERCC8, ANAPC1, STK24, RPS28, POP7, PRKAG3, VENTX, THOC2, TGS1, LIN54, PSMB3,
NGFR, RPS4Y1, H2BC13, RPS3A, RPS23, RPS26, H2BC15, UBL5, SRSF6, VPS72, ZNF93, FCF1, PPP5C, CPSF2, RPS11, LPIN1, FAU, DDX17, MED13L, UTP25, ZFC3H1, POP1, NEUROD1, NR2E3, MYCN,
MORF4L1, ASXL1, E2F2, WDR82, UBE2L3, PPP3R1, PSMD6, RXRG, USP13, ASCC2, ESRRG, KAT6B, PCGF6, FHL2, DDX39B, PTPN5, SNRPF, BACH1, IRF5, LSM3, LENG1, CDC25C, PTPN18, EGR4, PAX4,
YTHDC2, MCM3, LMO1, PRPF4, RPS4X, FKBP4, INO80D, HSP90AA1, PPM1A, RPS15A, KAT2A, DFFA, ENSA, CTDSP2, GTF2H2, NOS2, NAT10, MUS81, TATDN2, LDB1, PSMD12, WDR75, MBD3L1, CUL4A, ZFPM1,
CRNKL1, SF3B1, MITF, ZC3H18, RPS18, UTP3, MXD4, NR2F2, PRKCD, SRY, THOC7, EMG1, RRP9, RPS14, H2BC12, NCOA1, WDR46, CUL1, RPS24, INTS2, PDCD7, FTO, TP53INP1, DCAF4, NOB1,
CDK9, KMT2D, MSH3, PPWD1, H2BC9, UBE2C, POLR2J, COPS2, MPHOSPH10, USP44, MBD3L2, PSMD2, ETV4, NTHL1, CTBP2, GADD45A, PTGES3, YEATS2, GCK, SARNP, ANAPC4, YWHAZ, TADA2B, ZNF827, PCLAF,
DDA1, ANAPC7, LSM6, TRMT1, NSUN2, PRKCI, TNFSF13, AKT1S1, UTP18, USP2, PLK3, NFE2, NFKBIA, SMURF2, UXT, RPS27, NLK, POLE3, TLE2, TP53BP2, CWC15, MCPH1, PPIH, SF3A3, CENPX,
NAB1, DDX46, BRF2, MIS18A, UBE2W, ASCC3, DUSP6, REL, ZC3H11A, UBE2S, MED22, PPP3CA, NR5A2, TWIST1, PTPN9, USP16, CREB3, EYA2, PSMC5, RIOK1, HSBP1, XRCC2, DCAF16

Genes annotated directly: located in, IDA (1194):
AAAS, ABCA6, ABHD14B, ABHD16B, ABI2, ABTB2, ABTB3, ACSS2, ADARB2, ADAT1, ADD1, ADI1, ADIRF, ADK, ADPRS, AFDN, AFF3, AGAP2, AGL, AGTPBP1, AHDC1, AIRIM, AK9, AKAP8, AKIRIN1,
AKIRIN2, AKNA, AKR1B1, ALAS1, ALDH1A3, ALKBH1, ALKBH8, ALOX5, ALX1, ALX4, AMMECR1, AMZ2, ANKRD10, ANKRD17, ANKRD23, ANKRD37, ANKRD61, ANKRD7, ANKS1B, ANLN, ANP32B, ANXA1, AP5Z1, APEX2, APLF,
APOBEC2, APOBEC3B, APOBEC3H, APOL6, APOLD1, APPBP2, ARB2A, ARFGEF1, ARHGAP22, ARHGEF5, ARID3B, ARID5A, ARIH1, ARIH2, ARL17A, ARL2, ARL2BP, ARL3, ARMC8, ARPC2, ARRB1, ASF1B, ASPSCR1, ATE1, ATG16L2,
ATN1, ATOH7, ATOH8, ATXN1L, AURKAIP1, AUTS2, AXIN1, BACH2, BAG1, BAG3, BAG6, BAHD1, BARX2, BATF3, BBX, BCCIP, BCL3, BCOR, BCORL1, BEX4, BIRC2, BIRC3, BIRC7, BIVM, BLZF1,
BMAL2, BPTF, BRAT1, BRD3, BRSK1, BTAF1, BTBD10, BTBD8, BUB1, C19orf33, C1orf174, C1orf52, C2CD4A, C2orf42, C5orf24, C7orf25, CABYR, CACYBP, CALML6, CAMKMT, CAMTA2, CARD8, CASK, CASP14, CASZ1,
CBX7, CC2D1B, CCDC110, CCDC137, CCDC174, CCDC51, CCDC62, CCDC86, CCDC97, CCNB3, CCNDBP1, CCNF, CCNY, CD274, CDCA2, CDCA4, CDCA7, CDCA7L, CDIP1, CDK14, CDK20, CDKL1, CDKL2, CDKL5, CDKN2D,
CEBPE, CEBPG, CEBPZ, CELF1, CELF2, CELF4, CENPB, CENPF, CENPV, CEP164, CEP350, CERS3, CERS4, CERT1, CETN1, CFAP20, CFAP68, CFLAR, CGAS, CGGBP1, CGRRF1, CHAF1A, CHML, CHMP1A, CHMP7,
CHP2, CHUK, CIAO2A, CIAO2B, CIAPIN1, CIC, CIPC, CIZ1, CLASRP, CLK1, CLK2, CLK3, CLNS1A, CMPK1, CMTR1, CNDP2, CNOT7, COMMD10, COMMD5, COMMD8, COMMD9, CPEB1, CPNE1, CPNE3, CREB3L2,
CREM, CRKL, CRTC1, CRTC2, CRTC3, CRY1, CRYAA, CSE1L, CSRNP1, CTDSP1, CUEDC2, CUTC, CUX1, DAAM2, DACH1, DACT1, DAP3, DAPK3, DAZAP1, DCAF1, DCK, DCLRE1B, DCPS, DCTPP1, DCUN1D3,
DDI2, DDIT3, DDN, DDX53, DDX59, DEAF1, DEF6, DENND2C, DEPDC1, DERA, DERPC, DHRS2, DHX36, DLD, DLST, DLX1, DLX4, DNAJB4, DNAJC9, DND1, DNTT, DNTTIP2, DOCK10, DOK7, DPH1,
DPH3, DRG1, DSN1, DUSP10, DUSP11, DUSP12, DUSP16, DUSP18, DUSP2, DUSP23, DUSP26, DXO, DYNLL1, DYRK1B, DYRK3, DZIP1, EAPP, ECD, ECPAS, ECSIT, ECT2, EDC4, EDF1, EEF1AKMT2, EEF1D,
EEF1E1, EFCAB13, EFNB2, EHF, EIF1AD, EIF2AK1, EIF4E, EIF4EBP1, EIF5A, EIF6, EIPR1, ELAC1, ELK3, ELK4, ELP1, ELP2, ELP4, ELP5, EN1, EN2, ENTREP3, EPB41L2, EPM2A, EPOP, ERBB2

Identifier: GO:0005654
Parent terms: is a cellular anatomical structure; part of nuclear lumen
Child terms with annotated genes: histone deacetylase complex (90); nuclear pre-replicative complex (2); transcription elongation factor complex (52); nuclear body (799); DNA replication preinitiation complex (13); histone methyltransferase complex (74); nuclear DNA-directed RNA polymerase complex (93)
